2,6-Di-tert-butyl-4-methylphenol
Homo sapiens, DSigDB

Evidence: ChEMBL activity

Targets (5):
- CYP2D6 (cytochrome P450 family 2 subfamily D member 6 (gene/pseudogene))
- CYP1A2 (cytochrome P450 family 1 subfamily A member 2)
- CYP3A4 (cytochrome P450 family 3 subfamily A member 4)
- CYP2C9 (cytochrome P450 family 2 subfamily C member 9)
- CYP2C19 (cytochrome P450 family 2 subfamily C member 19)
